# SRF (serum response factor) (part 3 of 6)

Organism: Homo sapiens
Source: GTRD 20.06
Method: at least one ChIP-seq meta-cluster of the factor in the promoter, -1000 to +100 bp from the transcription start site

Bound genes, continued:
CCNT2, C20orf203, STIM2, CFAP20DC-AS1, PXK, USP36, FLJ38576, MIR7974, NUBPL, USP9X, SIAH2, SREK1IP1, AC026691.1, NDEL1, STAM, FBXL17, CCZ1P1, LAMC2, ELP5, ATG10, PNPLA6, ENSG00000236200, FIZ1, DNTTIP2, MRTFB,
ADORA2B, ZNF622, THAP7, MYLIP, MTMR12, SUFU, FMNL2, UBE2S, SPRED1, LRRC14, COX6B2, ENSG00000233387, NIN, MYO9A, POLR2F, SNX16, RBM28, MBD1, JDP2, WASF2, NOL11, C1GALT1, ENSG00000275406, UQCRFS1-DT, ZNF213,
NTSR1, AC003991.1, PARP6, CNTNAP2, BPNT1, MT-TT, AC245014.3, ABLIM1, CEP57L1, TMEM263, LINC01600, MTA1, SMIM30, TMED3, ANKK1, RSKR, FLCN, ENSG00000275944, LINC01435, CFH, ZNF30, RRP8, CFAP54, CEPT1, OTULIN-DT,
NTPCR, TCAM1P, CDH6, AC019254.2, NAV3, OGDHL, ZNF34, PITHD1, LINC02980, SNORD55, LINC01816, EFTUD2, CBL, ZRANB3, VAPB, CRIPT, CR2, F2R, ATF6B, TICRR, MT-TS2, SLC16A13, ENSG00000176912, PHB1, AC103563.2,
FAM162B, MIDN, USP40, ENSG00000265888, ZCCHC24, SLC38A7, SNRPA1-DT, RIOX2, FGD5-AS1, ZNF687-AS1, ENSG00000215790, ENSG00000236527, DOP1A, TRIM59, AL049775.3, MAP3K4, ENSG00000231441, DLG4, FAM184A, TNIP1, DMKN, SNRPD1, WDR31, IFITM1, TSHZ1,
TBX18, AC134043.2, LOC105371083, CFAP300, VIPAS39, TLK1, ACTN1, ZC4H2, PLA2G15, MCTP2, LINC02965, TTC22, SAXO6, ENSG00000230658, KREMEN2, AC254633.1, MFF-DT, VTRNA1-3, BNIP3L, CCDC24, CELF3, DENND2D, AVPR1B-DT, CARS2, ARFIP1,
GPSM3, ENSG00000257569, LINC02018, ADAM10, ENSG00000279504, SEPHS1, CACTIN, NFYA, ENSG00000275674, ANKRD42, ENSG00000231856, TRIM36, FBXL19-AS1, PSMB8, XKR5, BAIAP2, LINC01082, AHRR, ZNF524, RNU6-821P, GLRA1, COX20, RAD51-AS1, HNRNPA1, MC5R,
ILDR2, DOLPP1, ZNF419, RECK, AP001625.2, TXNL4B, ENSG00000214900, GNB1-DT, RBBP8NL, MAPKBP1, PRKAG1, MTRF1, PRKAR1B-AS1, ZCCHC8, PACS2, PEX19, LINC00870, KCTD4, ANP32B, ABCA17P, SLC7A10, BAZ2A, SAAL1, DPH3, ENSG00000259115,
FNIP1, ZSWIM3, ATF1, ADAMTSL1, TMEM135, ENSG00000260624, AL645939.4, KDM7A-DT, USP10, RBM34, GNPAT, TPI1P2, TRGV9, POLR2F-AS1, BIVM, SLC67A2, MIR22HG, OLFM2, SYT13, AC009093.4, AP003031.1, GSE1, LOC100507250, AMOTL2, NBPF12,
ATP11A, TRBV7-9, RAB11FIP4, PLAAT1, SHISA7, IRF5, MBLAC1, PLEKHG3, ZNF620, ZNF879, SLC35E2B, CCDC39-AS1, ENSG00000197099, SNRPE, GDPGP1, CPSF7, ODAD4, ENSG00000241690, PVT1, AHDC1, MSTO1, BRCC3, AL358473.1, NEURL4, BCL2L13,
ECI2, ENSG00000230124, ENSG00000250966, CENPQ, RFC3, ADD3-AS1, PHRF1, AC005901.1, ENSG00000178734, IQGAP2, TMEM183A, NDUFA13, LINC00616, POGLUT1, DRC9, AC010105.1, SLC39A14, NCOA7, MIR5087, NADK2, RPS9, ENSG00000260219, ENSG00000223475, HYCC1, PRDM4,
SMAD1, ENSG00000225506, ENSG00000111671, AL163953.1, CIMIP2C, NEK10, MAPKAPK2, RNVU1-3, FAM47E, ENSG00000265907, RPS6KA4, CTSO, NDUFB10, LOC105369147, LMX1A, SRP14, SNHG32, TSC22D4, ENSG00000259788, DLK1, B3GALT9, HCFC1-AS1, IRS1, RPH3AL, GEMIN8,
ACAD8, ENSG00000140650, GADL1, ERLN, TMEM94, ACSL5, CYP39A1, SIDT2, ENSG00000283528, ENSG00000228624, RNU6-694P, CCNO-DT, ENSG00000253428, C1S, GRID1-AS2, MAP2K2, NUP107, SOD2, PDGFRA, OGDH, DIRAS2, HIPK1-AS1, ZMYND8, ACTG2, OSTC,
IRF2BP2, HNRNPUL2-BSCL2, ACOT11, AL596094.1, ARTN, USP48, RNASEK-C17orf49, CARHSP1, SEC11C, GTPBP2, TRBV29OR9-2, PCIF1, FBXO15, PGM3, CEP104, CHURC1, LRRC71, PBRM1, PPARD, LINC02762, MEMO1, POLR1A, TYW1B, SERTAD1, TMEM242,
MAN2B1, NOTUM, AC091062.1, SYMPK, ZNF561-AS1, SCG5, HDGFL3, FAABTP, MTND4P28, SLC44A1, PAK3, SCG3, TPRA1, ENSG00000249494, PNCK, ENSG00000227817, RAET1K, PRKACA, LOC105372969, TNRC6C, DGAT2-DT, RAB32, TMEM59, RNF130, ENSG00000258957,
SFTA3, GPD2, SMAD9, NAT14, VPS11, AMFR, ATE1, TNFRSF12A, TMEM79, RTCA, ENSG00000267598, RAB37, ENSG00000237301, ANKS1B, QTRT2, ALPK2, LOC101060067, BDNF-AS, LOC124904048, ST6GAL1, ENSG00000267475, TMEM63A, TDP1, MRFAP1, ENSG00000258728,
CFAP73, AC006581.1, SAR1A, TIMP3, CORO2A, EPHX4, FAM229B, ZNF566-AS1, RPS6P17, ATAD2B, ANKRD49, SNHG4, ENSG00000280426, ENSG00000229204, ENSG00000231234, SLC4A8, PELP1-DT, HSCB, AC009148.1, ENSG00000184414, TMEM43, KIFC3, SLC9A4, CIDECP1, GORAB-AS1,
PITX2, MLNR, PPDPF, AL162595.2, ADAMTS3, TEPSIN, GPM6A, ENSG00000267001, PRMT7, PRDM1, IL40, AMN1-AS1, MVB12B, THSD4, SIL1, PTPRD-DT, HAPSTR1, ATP6V0D2, RECQL, DRAP1, ATAD3A, OAS3, AC093503.1, GARRE1, ARHGAP4,
IMP3, ENSG00000274269, ZMYM5, AC011352.1, ENSG00000248587, SLC6A3, ATP4A, ENSG00000237298, ENSG00000253817, GASK1B-AS1, SLC9A5, ANKRD28, DDX6, CA4, ENSG00000277830, PPP1R15A, PPP3CA, BMS1P4-AGAP5, RN7SL832P, TEX26-AS1, AGAP2-AS1, ZBED8L, IPO4, ENSG00000261485, ATP10D,
HYI, PER1, KIAA1191P1, TAGAP-AS1, RPL10P8, IGSF8, RNF216P1, MAP4K2, ENSG00000227775, ENSG00000279205, EMID1, C19orf53, AFMID, ENSG00000227492, LINC02756, RPLP0P2, ENSG00000115239, STOX2, FMNL3, PRAME-AS, TRGV5P, SRPX2, HAUS4, ENSG00000183308, CCDC148,
SPAG5, ZNF169, TPSP2, CTDSPL, CDC34, STOML1, PALB2, AC005042.2, SMARCA2, ZPBP2, GNAO1-DT, CTNNBIP1, ENSG00000213888, TSPY26P, ADAP2, UBE4B, CCNY, MLH1, ECH1, LHFPL4, TRIM41, GABPA, DDIT4, AC135048.3, ENSG00000279877,
ENSG00000269590, VGLL3, KLF2P4, AC051619.7, SLC25A5-AS1, GPR183, LOC124904917, CIBAR1, TMEM234, ANPEP, ENSG00000279257, LYSET, PRKCQ-AS1, RNU6-993P, AC074050.2, AC233992.3, AC018926.2, ENSG00000177418, ENSG00000245750, CFAP46, MTCO3P38, NFKBIB, ENSG00000255054, VSTM4, AC068389.2,
AL033384.1, ATP5MG, GAMT, THRAP3, CAPN13, ENSG00000260148, SLC39A10, MARK2, MAN1B1, H2AC12, HJV, SLFN5, KLK2, LOC124902847, MARCHF3, TRIP12, B4GAT1-DT, AC097532.2, CCDC194, ENSG00000279022, MTRR, F2RL1, GIRGL, MAX-AS1, ENSG00000267905,
CDH26, ABTB1, PCNP, ENSG00000276428, ANKRD33, ENSG00000254762, LINC01506, GNA14, MSL1, ACSS2, SH2B3, SRSF2, VESTAR, LINC01587, LINC00881, CSGALNACT2-DT, ZNF385D, CAPN10-DT, ZNF81, DDIT4L, SAMD7, MYD88, HNRNPA0, ENSG00000145391, MRPS21,
MIR199A2, MIB2, ENSG00000268163, ZBTB11, ARHGEF1, SRSF7, DRG1, SETDB2, GBA1LP, VEGFA, ABITRAM, TEP1, AQP5, ESRRB, PNPLA8, GCC2-AS1, ENSG00000225675, ATPAF1, PRRC1, CAMSAP3, ENSG00000257830, ENSG00000226912, KCNT1, AHR, TMEM232,
ASB7, CARMIL1, TANGO2, KDM3B, ENPP3, SNAP47, PLD3, CCND3, ATP6V1D, BBIP1, IL17RD, ENSG00000270412, ENSG00000229979, MIR6815, NES, ADGRG7, AL137802.2, PCDH7, PLXNB3, ANKRD16, PI16, ENSG00000247699, TAFA4, UNC13A, BCLAF1,
ENSG00000280326, TRIM15, RAB11B, NSUN2, C2orf92, PPP1R8, SCN3B, ATP6V1G2-DDX39B, ENSG00000275198, CCDC92B, ENSG00000204709, PNMA8A, PLTP, MRPL12, ENSG00000228432, LINC01285, CALHM6, ENSG00000258017, WWOX, IL1RAPL2, THRB, ENSG00000279212, PUS1, TWF2, ENSG00000269303,
ENSG00000279035, ENSG00000228512, RFK, EMP3, PRKAB2, C1orf216, FCER2, N4BP3, LOC124900270, LURAP1L-AS1, CX3CL1, SC5D, CD8A, NOM1, TLL2, AC018814.1, PLA2G4C, RBM24, IK, DDR2, ANKS3, AC012615.1, RXYLT1, CBLL1, SRBD1,
DLX6, SLC9A7P1, BCL2L2, DPY19L3-DT, RNU12, ENSG00000231187, CGB1, SPEN, CRACR2A, PTPRD-AS1, MAP4K3-DT, CCDC42, ANKRD53, LEO1, C1RL, ENSG00000280167, SH3TC2-DT, ADAMTS12, DNAH9, MBD3L1, RPS15AP29, ENSG00000273537, S100A2, AL392172.1, LOC124900372,
POR, OLIG2, AGAP2, RNU6-883P, AP5Z1, TADA2B, ZBTB45, RIC8B, NOA1, SNORA63, UFD1, CCNL1, ENSG00000248821, GFOD2, HYCC2, PRCD, ENSG00000235354, FAM120A, HOXA11-AS, LINC01888, AC044849.1, TOR4A, EFNA1, NOL7, SLC47A2,
ENSG00000240454, ST8SIA6, PREPL, ZNF26, KMT2A, VIL1, ERAL1, VWDE, ACTB, NALF2, UBE2H, CPLANE2, SH3BP5, IGKV6D-41, COL6A2, PCBP1-AS1, TRMT11, TUNAR, SNAI2, CAND2, AKAP8L, ARPC1B, ABHD10, ENSG00000270604, MUC1,
POPDC1, C21orf91, SP8, TMX2, MIR6781, HDHD5, SNORD25, MRPL4, TALDO1, MIR7977, HS6ST2, PDE4A, AC010198.1, SGF29, EIPR1, GGNBP2, TSLIG2, NAXD, TAS2R31, ZNF200, CROCCP3, DCUN1D3, ENSG00000245322, TRMT61A, MLF2,
DDX47, ACP1, EHD2, ENSG00000269749, AC022916.1, MTHFSD, GDPD2, AL031848.1, ENSG00000279407, INKA1, FANCL, DUSP18, RNU11, ADAM33, ANKRD42-DT, C1QTNF6, RBL2, PPID, MIR4650-2, POLR3D, DHX35, MINCR, HSPA6, TPD52, SCRN1,
AC023300.1, AMACR, SULT2B1, GPRASP1, PRKD2, SPECC1L, PPP2R3C, AMN1, ENSG00000249240, SLC16A10, TRAPPC2L, SNORD89, ZNF205, PDXDC2P-NPIPB14P, ENSG00000233751, TSHR, TMOD3, YBX1, MAPDA, AL513285.1, BX284668.6, AC105105.3, KIF18B, ENSG00000246898, METTL21A,
WDR97, MLPH, NUS1, TBX6, POGZ, RRP36, PGM2, TRA2B, OSBPL11, NWD2, PLCH2, MUTYH, IVNS1ABP, MARVELD3, HIP1R, STX16-NPEPL1, PCGEM1, BMPR1A, RSPH1, SNORD27, PNP, MOV10L1, BUD13-DT, CES5A, PNPLA4,
CRAT, GATA4, CMPK2, VAV3, GTF2F1, DAND5, ETAA1, ANKS6, ENSG00000283580, ENSG00000179082, ENSG00000188185, RAB3IP-DT, AL645608.1, ILKAP, FOXN3, DDX31, MIR3662, RNPEPL1, RIN1, LINC00339, GOLGA4-AS1, AGK, RNU1-38P, METTL25, LRRC37A6P,
PRELID3A, SETBP1-DT, MRPL27, CSNK1A1, LOC100287808, REEP6, COCH, RNF149, MIR193B, GLI3, ELOVL1, AQP1, TXNIP, BTN2A3P, DAP3, ADM, CAPZB, MAPK1, PPIAP63, ASPG, COX7A2, ENSG00000251461, LINC01972, AC140725.1, AC008780.1,
AL078581.3, EXOSC6, LRRC45, PARVA, TOR1AIP1, CHCHD2, PTOV1, SNORD83A, HIVEP1, ZNF697, FRG1, MIGA2, GNG5, AC026780.2, PYCR1, SSBP1, MIR760, USP3-AS1, IQCE, ZFP30, PELP1, KRT87P, TMEM120B, TMEM87B, RANBP17,
RNVU1-6, PAH, DYNLT3, CEP192, SLC52A3, USP7, LINC00200, VPS16, SPTBN1, SMIM13, PRKCE, PDE1C, LDLR, ENSG00000248161, COPS8, DCAF17, MTRES1, GRIN3A, UBXN1, NFATC2, CHCHD3, BRSK1, NR6A1, RAD51D, ENSG00000224040,
PRR5L, MRRF, ENSG00000254732, SAXO4, RPL7L1, MIR4999, FZD5, AP002358.1, RNF217, MIR567, GK5, SOWAHD, CERCAM, PNN, TRAJ49, TIMP2, ZNF628, NPDC1, TIMM10, TBC1D31, RIF1, DUSP2, VEZF1, LINC01776, NPAS1,
CDK1, AC000035.1, ENSG00000227036, B3GAT3, CCDC157, FAIM, PCDHGB4, TMEM106B, PRKX, DDB1, RPS23P8, ENSG00000255581, TM9SF3, ENSG00000239985, PGAM5, QARS1, UBXN10, RNVU1-21, MFSD8, IL2RB, ENSG00000277072, GSTP1, MMS19, ATXN7, ENSG00000205625,
RP9P, ENSG00000280129, FAIM2, DESI1, ZNF668, BLMH, TAF5L, CRYZ, GPRIN1, ZNF227, BTBD3, NXF1, BCL9, ENSG00000260101, ENSG00000105889, MRPL13, AC108025.1, COPS4, SRSF12, AQR, MED1, RAB11A, ATP6V1G1, KGD4, AC048341.2,
RASSF2, RBMS2, ENSG00000274721, POLR2B, G3BP2, ARHGAP20, ARHGEF9, PPIG, BBS1, JRK, SNORD84, TMEM170A, AMIGO2, FTSJ3, EEF1A1, GMPR, CPA3, HTATSF1, LOXHD1, CPSF6, ENSG00000279250, MARK1, PSMB5, TEX55, ENSG00000257921,
BMS1, DNER, NEUROG2-AS1, RPL10P15, GLRB, LOC100128770, LINC01562, BTN2A1, EVA1C, MTFMT, AC135050.3, TATDN1, SDSL, TIMM10B, MIS18BP1, AC025271.4, TMPO-AS1, FBXO2, SLF1, WTIP, CASC3, BLM, MTA3, SLC25A38, ALCAM,
ENSG00000223508, ENSG00000226968, TMEM203, DARS2, AOC2, TSPAN15, SDC2, ETFBKMT, ENSG00000253582, ZNF839, Metazoa_SRP, UEVLD, TNS1, CUL5, CASC11, GNA13, ENSG00000231793, PTGER1, ENSG00000260742, TBCEL, DEPDC5, SEPTIN7, RSPO1, MRGBP, BMI1,
CACYBP, PSMD6, H2AC21, ENSG00000181741, ENSG00000279230, METTL8, VOPP1, DUSP9, CDC5L, ENSG00000264538, STK10, AC105137.2, ETV2, PHF23, PTCH2, ENSG00000227175, MAPT, U91328.3, TUBA1A, ZNF573, RASL12, DHX36, TIMM8A, SNORD83B, S100A11,
NPHP3-ACAD11, ANKH, TDRD12, SF3B3, ELAC1, RMI1, HS3ST4, ZNF394, SASH1, ENTPD5, ENSG00000274874, TMEM41A, DNAH2, EIF1AY, LINC02709, COL1A1, DCAKD, IRAK1, ISOC2, LOC105371240, ARHGEF26-AS1, CCNK, XRN2, FAM89A, TNFAIP3,
MINPP1, ATP6V1E2, KCTD15, ACADSB, PRSS41, ENSG00000273004, MED20, TPRG1L, CREBL2, NKG7, FBLIM1, ADARB2, SP140L, CHSY1, AC003102.1, POLG, FSD1L, RDH13, FDXACB1, SLCO2B1, RN7SL153P, SCAND1, C9orf47, ARPC4-TTLL3, MRPL3,
HOXB5, AL390195.1, MIR6089, NRGN, THAP2, TMCO1, AKAP8, DRG2, AC078852.2, AC074029.3, ZER1, RNVU1-27, PRMT9, PANK3, ABCA2, XIAP, DHRS4-AS1, ENSG00000280364, LRP8, USP21, AL359182.1, AL160313.1, MORC4, SLC35A4, TENT5C,
TRPM8, SYNGR3, AC004449.1, THBS4-AS1, CCDC28A-AS1, AC114271.1, AC092590.1, LOC100420386, ZFAND2A, FTH1, PTPRD, ODAD3, ILF3-DT, LLGL2, MIR4521, RIOK3, SVOP, FUT4, ENSG00000254712, CDHR2, ENSG00000232675, BDP1, RPL4, CDCA8, INPP1,
TMEM191A, ABTB3, HEMK2, ENSG00000227702, SEC24D, PI4KA, ENSG00000141979, IL1RAP, RN7SL408P, KIAA1328, IFT27, TMEM127, NRAS, ENSG00000267360, ENSG00000183586, DOCK4, WNT4, CCDC177, GRAMD2B, CSRNP2, IGLV11-55, PDSS2, WDR1, POU3F1, ENSG00000253720,
SELENOT, NEU3, ENSG00000280649, ZNF547, STN1, ENSG00000225741, NXT2, SETD2, ENSG00000230216, RBM7, C10orf55, MIR1226, EP400P1, KIAA0319L, HSD17B3-AS1, ENSG00000271443, ME2, UBE3B, MIXL1, UBE2F, SYPL2, TCTN1, ZNF600, TOR1A, IGHV7-81,
DDX60L, TRIM14, ELOF1, FKBP14, MFAP4, ADORA1, ENSG00000198948, TRBV12-4, HP1BP3, TSPAN12, ENSG00000124593, PRTN3, DNAAF5, CLCNKA, ENSG00000260352, ASF1A, JMJD8, LITATS1, DMXL1, SLITRK6, ZC3H7A, ATF4, NKIRAS2, MIPOL1, HMG20B,
ENSG00000253677, GCAT, TRMT10C, EID2, CPEB1, MTCL2, TSLIG1, LINC02371, TTC13, WDR90, GNMT, TTC27, ENSG00000227014, TRIM16L, M6PR, CCDC144CP, BTG2, PPP4R3A, FAM114A2, PFN2, HLA-DPA1, SEZ6L2, ATL2, SEC61G-DT, CAMKV,
LOC105371789, UVSSA, MPP7, AC099524.1, SFT2D1, TEX53, NFIL3, INTS1, TBXA2R, LINC02983, TRMT1L, STMND1, AL158817.1, FIG4, SRSF5, RNU6-411P, MAP1LC3B, BCAS2, ZNF354B, CEP63, INTS2, ENSG00000227398, PCLAF, PRMT5, ST20-MTHFS,
ENSG00000232599, PCGF3, SEC31B, SECISBP2, BRD10, ENOX1, NR2C1, LAMC3, FAM221B, AL139807.1, PDYN-AS1, NUP54, CALD1, ENSG00000270560, CFAP221, BTNL12P, DNPEP-AS1, CCDC33, VHL, MEIS3P2, SLC16A1, DNAJC25, ATP8B4, ING1, EIF3F,
AMIGO1, ENSG00000278324, ENSG00000244652, DACT1, SETD6, SNX30, WDR44, SLC25A23, RAD51C, MACIR, ROCK1P1, GPC1-AS1, ACTR8, SOCS3, HSBP1L1, ATP5MC2, PIF1, SOBP, TMOD4, CHROMR, SELENOW, SBDSP1, NDUFA3, RIN3, VRK3,
AC099343.2, QRSL1, SLC25A53, EXOG, CWH43, CNTRL, MRPL51, NCBP2AS2, FHIP1A-DT, ADPGK-AS1, MINDY3, ADGRA3P1, TMEM65, TBX10, OLFML3, MBLAC2, NALT1, AZGP1, UBFD1, DOCK10, CASC18, MIR4440, BLTP3A, POPDC1-AS1, HILPDA-AS1,
PSCA, PRIM2, RNU6-592P, HOOK3, USP53, SNHG28, LRP2BP, RNF187, ULK1, USHBP1, XAB2, CT62, AC134682.1, FAM111B, ACSF3, AL162171.1, ENSG00000258253, ENSG00000186184, TRIM52, TM9SF4, TRAV5, MICB, SUSD5, PARD3B, TXN2,
HES1, ENSG00000258256, PCDHB13, ENSG00000263958, OSER1-DT, TJP3, SIRT2, TMEM97, RMP64, TMEM129, LINC01585, UHRF2, BCL7A, MICAL1, USP37, IKZF2, ELOVL5, MTTP, CHST9, LINC01012, ZNF552, KCNQ4, PALLD, MSANTD4, SIRPA,
THEM6, UBL5, MAPKAPK3, LZTS2, GPAT4, POMT2, BTG2-DT, BCRP8, TWIST1, BBX, MIR615, GUK1, AL355994.3, KLF11, POLR2J, SNX19, LEKR1, KCNC4-DT, LRRC2, ENSG00000261832, IFFO2, ARMC6, ENSG00000278915, AL157904.1, HCFC1R1,
VWA7, MIR3973, FBXO28, EME2, MINDY2, AC133065.1, DDX10, GPATCH4, DDX41, PTBP1, PSMB9, AC078846.1, ARF3, DAB2IP, BNIP2, DDX55, CISD2, STIL, FTX, ORC4, RPL15, NSA2, ZNF90, ZNF106, AFDN,
ODAD1, CAPN14, OR1X1P, FGFRL1, LETM1, LOC124900217, MTERF1, RNU6-842P, RNU6-1227P, INSM2, ENSG00000256826, HAUS5, AC008080.3, UTP15, ZBTB3, MGST2, KRABD5, ENSG00000258790, PIK3R2, ZNF579, SCN1A, AP002008.1, NAMPT-AS1, GLYR1, CCT3,
AC090952.2, RNU6-1309P, LGR6, KLF5, KATNAL2, TIMM13, ZSCAN25, CATSPERZ, ENSG00000225905, AC096992.2, TSEN2, DOHH, TCIRG1, ENSG00000251396, PEDS1, ZNF800, RET, PLCB4, ZNF548, MNMIP1, KL, ENSG00000279637, ENSG00000167807, LINC02851, PEX6,
DPH2, EIF3I, PBX1-AS1, ENHO, ENSG00000279886, LRRC8C-DT, ENSG00000247570, NREP, CDHR1, TYK2, LINC01431, IL6ST-DT, IFT20, KLHL5, GSTZ1, WDR77, HMGB3, PHKG2, PITPNM1, ARHGAP23, SMG1P1, P2RY1, AC137590.2, BRINP3-DT, ENSG00000217897,
KIF11, AIRIM, CALB2, RCBTB2, HHIP, NGDN, TRAV8-4, ENSG00000254244, STOM, AL353732.1, APIP, PDS5A, FBXO16, THADA, DOK7, AKR1C3, BIRC5, DMTF1, CHST12, FOXRED1, TRAJ7, ZMYM3, ENSG00000248275, LTF, ENSG00000271857,
FDX1, LPP-AS2, ATP10A, DDX19A-DT, USP11, ENSG00000231920, AC087190.2, DHX32, POLR2L, TCF7L1-IT1, ENSG00000274381, PRPF18, ENSG00000246323, HERC2, VTRNA2-1, ENSG00000283187, OR2I1, ELMO3, ZNF747, TXNRD3, ARSG, ENSG00000236405, MED10, HR, CCDC162P,
MEGF10, ENSG00000259316, RBM25, ENSG00000273269, FBXW9, ZSCAN5A-AS1, RN7SL472P, MFSD2B, GJC1, ANKS1A, AL137003.2, EIF5A, AL450267.1, ADPGK, PKDCC, HTR6, CYKILR, CLDN18, ENSG00000064489, UBR2, ENSG00000270435, ENSG00000249372, C11orf68, ANO7, ZNF222,
MIR27A, PEX10, ZNF174, BACE2, UBAP1L, CDC45, ENSG00000175779, LOC284788, SGPL1, ZBTB40, HSPB6, AP1AR, RPN1, GHITM, STK25, ANP32E, MIR7845, RPS26, PRDM5, CLDN16, FCHSD2, RPL7AP12, ENSG00000251015, ENSG00000268230, WDR45,
EDEM3, PRDM10, PTRH2, ENSG00000268784, LMNB1, THOC2, AL356108.1, RFPL2, INAVA, ENSG00000280178, RGS3, AC116351.2, F8, ATP5MK, LINC02288, PET100, PRUNE1, ZNF416, MBTPS1, SLC20A1, IL6-AS1, PPP1R1A, OTUD1, CIAPIN1, AC093523.1,
ALG12, ZNF596, HNRNPLL, RB1CC1, ENSG00000273796, SMG7-AS1, ABLIM3, IDUA, AL031665.2, MAP3K14, KIF1A, DAZAP2, LMO1, NR2C2AP, ACAA1, FMC1-LUC7L2, ARL15, LY6K, FILIP1, STK16, POM121L2, ENSG00000224680, ZNF638, ENSG00000255045, MRPL33,
FUBP1, C18orf54, UPF3A, CLCN2, MARCHF6, ALOX12B, MYBL1, TPST2, AGPS-DT, LOC101927143, ITGB1-DT, AL499627.1, PRECSIT, KBTBD11, ENSG00000256248, AL162591.2, STRN, LINC02372, CPQ, DRC2, BCL10, ENSG00000267174, ARHGEF33, ENSG00000226314, AADAT,
AC009320.1, HDAC7, SMOC2, AC100778.3, ICE1, CYP46A1, CEP350, H3Y1, NEDD4, RUMY1, HSD17B12, NFS1, MKRN2, ENSG00000211808, GPR162, POLE2, DYRK3, SNUPN, SLC9B2, ZDHHC3, VWA1, MPIG6B, DDB2, MRAS, ALKBH1,
OAZ1, ARF6, PTS, AC124067.4, KCNIP1, CEP135, CENPE, HMOX1, AL109614.1, PANK4, PFDN1, HSPA9, LINC02032, INKA2, NCAPD3, CPT1A, ENSG00000172014, SIRAL2, CCDC142, ORAI1, SLC38A2, MT-TR, CLHC1, CASP3, MAPK6-DT,
OTOP2, ENSG00000257135, RAP2B, AC006504.7, DDX43, LRRC36, TMEM17, PILRA, ARMC7, YKT6, SSTR4, S1PR5, UNC79, UBAC1, TIMM23B, GLTPD2, RUNDC3B, GAREM2, CYP27B1, TIAM1-AS1, ENSG00000283635, SIN3B, TIMM44, BBLN, POLR3E,
FGF18, DCDC2, RBM6, UCP2, ARAP2-AS1, COG6, BRAP, DPH6-DT, PHPT1, CWF19L2, AC092431.1, GAB2, ENSG00000273674, AZIN2, CACNG7, YBX3, PRSS27, RWDD3, SLC25A15, SLC6A14, CCER1, RAB4B, AC005342.1, RNMT, SPRED2,
ETV3, ENSG00000196951, AC118755.2, ITFG1, GNE, OXA1L-DT, SEMA3G, ZNF180, PRR16, CD46, OSGEPL1-AS1, LINC00662, MAGOH, UBQLN1-AS1, MSX1, PRKD3, ENSG00000225336, CHST3, SSBP2, AF106564.1, BCOR, AL034428.1, AP000697.1, TMEM215, PIK3C2A,
AC104640.1, TNRC6A, HHIPL1, ENSG00000245330, ENSG00000283108, ENSG00000181222, HERPUD1, H2BC26, BNC2, VAT1L, AC026470.2, LAMTOR5-AS1, SLC25A40, SNORA21, PLPBP, TOMM22, DHRS2, RHOBTB2, SNORD34, FUT6, TET2, VWCE, ACLY, ENSG00000227370, GNAS,
OTUD7B, DBI, LSM14A, HMGN3, KBTBD8, EPB41L5, ENSG00000271180, CAMKK1, KLHDC3, BTBD18, AC125494.1, DCC, ING3, VN1R2, PPA1, LRR1, LOC124904613, MMRN1, GLI1, NRDC, GTPBP3, TRGJP2, BAZ1B, PFKP, SCN4B,
TM6SF1, RPL31P29, PRTG, UCHL5, ANKRD9, ENSG00000276805, PAICS, MEF2C-AS1, CNIH3, PXN, ENDOV, AL353708.1, DNAJC25-GNG10, MAP3K4-AS1, ENSG00000283234, PKD1-AS1, MT-TA, RRM1, FAAH, ENSG00000176933, DERL2, AC007834.1, COL22A1, TLL1, POLD3,
AC009097.4, ATP6V1B1-AS1, TBC1D15, LDB3, CES2, SRP54, LIMK1, PABPN1, DENND2C, CASK, CSPG5, CAMK1D, ERBIN, KCNH3, FKBP2, NPY, ZYG11A, TSPAN2, RPS27, RN7SL692P, SIPA1L3, ENSG00000236617, ENSG00000259003, RTTN, SNAPIN,
PAIP2B, CPNE8, OGT, RPL35P5, ZMYM4, NDUFAF6, NHERF1, QPCT, RTN4IP1, CDRT15P3, ENSG00000254791, EN2-DT, PLXNB2, VPS13B-DT, IFT25, BICRAL, AC068418.1, SNRNP25, ENSG00000273137, METTL5, RUSC1, MTR, AC108868.2, ENSG00000282682, SLC33A2,
INO80D, C6orf62, AMBRA1, NFKBIE, AC114488.3, AC017104.3, DYNLL1, MMEL1, CWC15, APC, RXRA, EMG1-1, P4HB, ENSG00000235072, PTGIR, GAS7, ENSG00000231728, SENP2, CENPL, IKBKG, SOCS2-AS1, RPS4XP16, LMX1B-DT, MT-TG, DTWD1,
ENSG00000237980, CTDSP2, THBS4, MYO3A, MRM2, MMP11, AL669970.2, TGFB2, ENSG00000254638, ENSG00000237274, IARS2, EBP, ATP5PO, SEPTIN7P2, AL139286.2, EFCAB11, EPOR, ELMOD2, ENSG00000254692, ZNF503-AS2, BTK, RNF152, CDKN2A, BAIAP2-DT, MTFP1,
METAP1D, ENSG00000217495, CLDN23, ENSG00000215878, RPRM, ENSG00000233860, WDR62, AP000640.1, AC233992.1, DNAJC11, ENSG00000254553, GTF2E1, FUOM, PAX5, LOC105370792, DECR1, SNORD35B, ERC2, PCDHGB3, LSMEM1, ARGLU1, DNAJC28, ENSG00000272205, HIBCH, TUBB8P1,
SPIN4, ENSG00000280113, PEX16, LOC101928053, ADGRG6, PHF12, TRAPPC1, MIR6853, MED23, ZC3H8, TMEM201, C17orf75, LTB4R2, HDAC6, COMMD8, ENSG00000242507, GJC3, RAMP2, ENSG00000225264, EFNA4, RALB, NLRP6, AL589935.1, ZNF576, CCDC77,
SPAG6, LINC01730, AC007250.1, AC006974.1, CHKA, HMGCLL1, MTLN, DYNC1I2, ENSG00000188280, AC025437.4, PEX1, GOSR1, G2E3, LST1, ENSG00000223398, PRDM11, CEBPA, AP2A2, LPP, FUS, ST6GALNAC4, MIR6515, ABHD18, FRMPD1, IQCB1,
SNX1, LILRB1, NHLRC1, SPECC1, PSMG4, RAI2, ZBTB7C, MAP7-AS1, MRPL15, AP000356.1, GLRA2, ATM, OSBPL6, DGKQ, ENSG00000229910, ENO3, THEM4, FRG1BP, DEFB121, OR1X5P, PLA1A, LOC105374308, ENSG00000226864, GABARAPL2, GDPD3,
MYPOP, MFSD6L, CDV3, MYO18A, RNU6-351P, TULP3, DCTN4, ENSG00000228323, NTHL1, AL136301.1, DBNDD2, FCRL3-AS1, EPN3, PLK2, TCHP, UACA, P2RX6, FMC1, PSMC1, RNU6-63P, CTPS1, TBCK, RASGRP4, SNHG31, AC104984.1,
GOLGA7B, ENSG00000250692, PSIP1, ENSG00000139323, ENSG00000232504, ZNF568, AP007216.1, CLN3, CHI3L2, AC084125.1, TPD52L1, PRKCH, COL13A1, JKAMP, ENSG00000266202, PGBD5, RHBDD3, ENSG00000276991, ENSG00000260782, AC005779.2, CAMTA1, ABCG1, STC2, RPL23AP8, AC097641.2,
TUBA4A, SNRK, LINC01132, AC115102.1, FHIP2B, ZNF75A, DYNC1LI2, WRAP53, ZNF830, FBXO38, LOC100420119, PPP4R1, ENSG00000261614, RASGEF1B, SAV1, DPY19L4, GPN2, ABCA8, TAP1, FBF1, RPL10A, L3MBTL2, U2AF1, MGAT4B, ENSG00000206120,
ARL10, ENSG00000223813, UBXN8, EXTL3-AS1, CROCCP2, ENSG00000145979, SLC24A4, KCNK15, BCS1L, GPR63, CD63, ENSG00000280362, UBE2V2, ENSG00000239332, IGFL4, TTC1, ENSG00000215838, NCOA4, PANK1, C5orf63, SNAI3-AS1, LINC02356, PPP2R3B, AC005256.1, HINFP,
ENSG00000268133, ZNF706, SLC44A2, CASP4, ADAMTS19, CXCL5, LMTK2, LINC01629, OR8B6P, AC012574.1, ENSG00000254027, DPYSL4, TTC14, PAXBP1, ENSG00000197536, AF213884.3, ANKRD13B, YWHAE, TUBB, LINC02175, AC110058.1, GCHFR, AC135178.4, MDH2, TOM1L1,
CTTN, CREG1, COLGALT1, ZNF585B, LTAP1, LFNG, TRIT1, SYT7, LEMD1, SMAD4, CARD19, FZD4-DT, GREM1, U2AF1L4, CENPC, CLN8, AC106799.1, ENSG00000234177, SLC38A6, RRP7A, ENSG00000215440, VLDLR, CLIP4, PLEKHA2, LOC105371062,
AC104985.2, ENSG00000260342, DISP2, UTP25, AL136172.1, DRC4, ENSG00000263307, RNA5SP207, MYO1B, SP9, SAP30, LINC00665, MIR933, ANKRD50, TSACC, LINC02552, AMPD2, KDM3A, TRPS1, ENSG00000246627, PLPP5, TRAV8-1, KASH5, CMTM3, AL050320.1,
SYNGR1, SMC1B, MISO1, M1AP, KDM2A, OPLAH, PCNA, KLHL28, ENSG00000244255, SKP2, PPP1R9B, STAB2, GOLGA1, AL049874.3, NUDT2, ENSG00000227799, AC243547.2, ENSG00000270705, ENSG00000250727, PDPR2P, SNORD101, TSPEAR-AS1, C10orf90, MAZ, LRRC10B,
PLBD2, OTUD5, CSF2RA, LINC02029, COX8A, CYP26A1, IPO13, TMTC3, PIP5KL1, INSYN2A, ENSG00000272969, CCNA2, CD163, SELENOO, KIFBP, RNLS, RN7SL473P, CCBE1, RIC8A, MYL12B, ZNF35, ENSG00000282527, ITGB1BP2, ENSG00000261423, ENSG00000242308,
SERPINH1, BABAM2, LOC124902629, CADM1, ENSG00000258591, ENSG00000259275, DCAF15, ZNF286A, ANAPC2, ENSG00000162840, MLLT10, SS18L1, ENSG00000269038, BAHCC1, ATP2C1, ENSG00000250339, TSC22D1, FAM149A, MED31, SERPINE1, ENSG00000228956, TTC31, C1orf54, HASPIN, SPRING1,
FNDC1, ARG2, ENSG00000260774, TSEN34, MCU, GRIPAP1, POLR3B, MYRIP, TLR10, AC144836.1, ZDHHC16, PRODHLP, ADAMTS15, NAGK, MRO, CABLES2, ENSG00000226881, MEAK7, CDH22, CDK3, MCF2L, UXT, AP3S2, TTLL6, ENSG00000264589,
TESK2, MIDEAS, NAGPA, PET117, SPSB3, ALDH3B2, TRAV32, PDIA5, FBXO4, NCOA5, RPL22, ONECUT2, RNU5A-8P, KIF7, IDH3A, CYB5R1, NKAIN1, RPGR, ENSG00000151327, FAT1, CLSTN3, HMCN1, TPRG1LP1, ENSG00000260641, IGSF9,
ENSG00000255508, ENSG00000234016, SLC41A3-AS1, PITX1-AS1, TRAV25, MISFA, LYSMD1, ZNF510, FKBPL, CWC27, ABHD6, MIR219A2HG, PRR35, ENSG00000237193, PRXL2C, ENSG00000230084, FA2H, ASB2, LINC03234, RAD9A, PUF60, RASAL1, LOC101927993, MEOX2, GTF2IRD1P1,
GPR137, CNNM3, HCN2, HMGN1P12, MAGED1, LINC01128, TGFBR3L, TRBV20OR9-2, CDKN2AIP, AC020978.5, VEPH1, POU2AF3, MIR3178, ANGEL1, CFAP298-TCP10L, MIR6797, ENSG00000257155, WRN, TOMM34, LINC00578, CLUL1, SLC39A13, MTHFD2L, TBPL2, ENSG00000279775,
LCIIAR, CYP3A43, ENSG00000281937, SNORD50B, ECEL1, UBR4, ENSG00000004866, SLC41A3, PTPN6, MAFB, ZNF595, KCNIP4, BLTP3B-DT, AC078980.1, ZNF337, LRCH1, PEG10, NCLN, ATP11C, MIR142HG, DYNLT2, RAB1B, UROD, AP1G1, AC093620.1,
CATSPER2P1, PLXNC1, MBNL1, RAC3, DAAM2, COPS7A, TYW5, LOC101927468, RBAK, AC090844.2, FLOT1, KCNH5, ZNF544, ENSG00000230731, TFEB, DNAJC8, WIPI1, MRGPRG-AS1, MDFIC, ENSG00000278982, ENSG00000282988, FALEC, ENSG00000235338, ENSG00000283627, HS1BP3,
KDELR1, ARID5A, CDH2, ENSG00000262728, LOC101928893, TRIAP1, TMEM164, EBF4, EGR3, ESRRA, AL049597.2, EDN1, ENSG00000261242, WASHC2FP, METTL14-DT, ADAMTS7, LOC124904669, MIR520C, RPL19P14, RPS10-NUDT3, FZD3, ZNFX1, NLN, LOC100652758, CDK16,
HEXD, LY9, CFAP100-DT, PRPF31, ENSG00000214121, FNTA, LINC02074, ENSG00000233871, GABPB1, TSPAN6, ATP6V0C, RNF111, IL12A-AS1, SEMA4F, CNOT6, ZMYND12, DAPK1, KCTD2, ETF1, CAPN10, SUOX, UBE2Q2P12, ENSG00000248092, TRIM3, TPI1,
MTMR2, LIMA1, C12orf75-AS1, VPS9D1-AS1, SLC66A2, PARM1, ENSG00000255369, FGD2, RAB34, RN7SL688P, BROX, ADPRH, NCKIPSD, DIS3L, ENSG00000223734, ENSG00000258230, ANO2, GSKIP, LINC02823, FAM32A, ENSG00000237453, CYSLTR2, FXYD7, EML2, ENSG00000267278,
POLR2K, PHF20, TSNARE1, ZCCHC9, LINC01779, TIMM22, GCDH, HAPLN4, CPNE1, MICALL1, ARPP19, DIDO1, SNAP29, NCBP1, ENSG00000224579, TRAK1, OR4K17, GPCPD1, MARCKS, SMAD2, DMD, ENSG00000279590, CSMD3, GFUS, TRMT13,
DYNLT4, VPS45, CDC37L1, RNVU1-2A, ENSG00000253618, SSNA1, ENSG00000260909, RBFOX3, SYNPO2L-AS1, PMEL, ENSG00000220347, CCL27, LINC02434, LINC02587, ENSG00000251445, AC026202.2, CCDC159, ENSG00000230091, JAGN1, LINC01191, TMEM9B, RABEPK, TULP4, CHAF1B, AL157888.1,
JPX, DTWD2, CCL15, BAP1, ENSG00000260281, CDK5R1, LIFR-AS1, MRPS35, PCDHGA8, LPAR2, SDF4, TIPARP, ASL, EOMES, LINC01391, CCNT1, LIN52, SLC38A4, ABCA3, ENSG00000228340, NPFFR1, ZNF160, ZNF331, ADGRD2, PARD3,
SLC25A1, ATP6V1FP2, DNAJC19, RASAL3, LINC00635, GFRA2, MIR5689HG, ZNF780B, ARHGAP31-AS1, TOX, SELENOV, TGFBI, ENSG00000228750, PDP1, ZGPAT, PON3, SAPCD2, FAM174C, STX10, MSMO1, AC231533.1, ACACA, AL356488.2, ENSG00000254670, SGO2,
FBXO27, DENND6A-DT, NEURL3, CAMKMT, TNFAIP2, ENSG00000235497, ATF7, ATP6V0CP3, FMR1-AS1, GJB4, ENSG00000227177, ENSG00000283494, PUM3, NBAS, TANC1, STIM1, DDX25, N4BP2, TRDMT1, EIF3K, LINC01116, MRPL50, ZNF207, ZNF56P, ENSG00000228293,
ATP6V1C1, RIMKLB, ZNF436, FEZF1-AS1, ZNF773, BIRC7, THBS1, RPL35, ENSG00000229766, TAF15, KDM4D, PCCA, SPRYD7, BHLHE22-AS1, CENPN, FAM3C, PTK2B, CARD11, ENSG00000274760, ENSG00000272617, ST7-AS1, PALS1, ANKRD36C, CAVIN1, CAPN1-AS1,
HAUS7, PLEKHO1, UBN1, DMAP1, CRTC1, ENSG00000236307, ENSG00000187534, BKGD, SAMD11, ADSS1, GMEB2, SBK2, OPN3, LOC127814295, MOCS3, KLRC2, CLXN, FAM169A, MIR4505, RN7SL862P, AC108002.1, WTAP, BMF, THAP6, RP9,
NFKB2, LTBP1, THOP1, ACAP1, AC019118.2, IFNL4P1, ZNF816, SNCB, BEND6, KLHL11, PHC3, DROSHA, PRDX2, IGF2BP3, MED24, BLACAT1, ZNF701, NCBP2, TXNL4A, TRHDE, ANO4, CPB2-AS1, SLC39A12-AS1, MAPK9, ALPL,
USP3, C14orf93, DIS3L-AS1, ZKSCAN7, L3MBTL4, MFGE8, TSPAN1, NUP188, GNG10, GATB, RPL23, ERC1, AC005789.1, CRISPLD1, GAL, ANKZF1, LRBA, MBOAT1, CSNK1D, TTC24, MTATP8P2, TENT2, ENSG00000226149, LMAN1L, MICA,
ESRRG, ANP32A, TMED8, AC008763.1, TMX2-CTNND1, PTGS2, GPS1, AC078828.1, ENSG00000273249, AS3MT, DGKI, HNRNPA2B1, NDRG1, NDE1, CLYBL, SH3D19, ENSG00000278928, AP005329.3, SPICE1, ENSG00000218574, RPIA, SMIM14-DT, PRKDC, RGS9, KIF5C
